# BRD4

Organism: Homo sapiens
Source: Harmonizome dataset PhosphoSitePlus Substrates of Kinases
Set type: kinase
Association: substrate-kinase associations from low-throughput or high-throughput phosphoproteomics data
Measurement: association by data aggregation

bromodomain containing 4. The protein encoded by this gene is homologous to the murine protein MCAP, which associates with chromosomes during mitosis, and to the human RING3 protein, a serine/threonine kinase. Each of these proteins contains two bromodomains, a conserved sequence motif which may be involved in chromatin targeting. This gene has been implicated as the chromosome 19 target of translocation t(15;19)(q13;p13.1), which defines an upper respiratory tract carcinoma in young people. Two alternatively spliced transcript variants have been described. [provided by RefSeq, Jul 2008] (NCBI Entrez Gene Database, 23476)

Genes (1):
POLR2A

Link: http://www.ncbi.nlm.nih.gov/gene/23476
